Organism: Homo sapiens
Source: Enrichr library Jensen DISEASES
Set type: genes associated with a disease
Resource: http://diseases.jensenlab.org/

Genes (19):
- ABCA10 (ATP binding cassette subfamily A member 10)
- ABCA6 (ATP binding cassette subfamily A member 6)
- ABCC11 (ATP binding cassette subfamily C member 11)
- ABCC12 (ATP binding cassette subfamily C member 12)
- ABCC5 (ATP binding cassette subfamily C member 5)
- ABCC6 (ATP binding cassette subfamily C member 6)
- ALDH7A1 (aldehyde dehydrogenase 7 family member A1)
- ELN (elastin)
- ENPP1 (ectonucleotide pyrophosphatase/phosphodiesterase 1)
- GALNT3 (polypeptide N-acetylgalactosaminyltransferase 3)
- GGCX (gamma-glutamyl carboxylase)
- LEMD3 (LEM domain containing 3)
- MFAP2 (microfibril associated protein 2)
- MGP (matrix Gla protein)
- MRPS26 (mitochondrial ribosomal protein S26)
- MRPS7 (mitochondrial ribosomal protein S7)
- NT5E (5'-nucleotidase ecto)
- VKORC1 (vitamin K epoxide reductase complex subunit 1)
- XYLT1 (xylosyltransferase 1)

Gene set: Pseudoxanthoma elasticum
